Organism: Homo sapiens
Source: DGIdb

Targets (25):
- AURKB (aurora kinase B): inhibitor; ChEMBL
- AURKA (aurora kinase A): inhibitor; ChEMBL, ClearityFoundationClinicalTrial, GuideToPharmacology, MyCancerGenome, TTD, TdgClinicalTrial
- YES1 (YES proto-oncogene 1, Src family tyrosine kinase): TdgClinicalTrial
- KIT (KIT proto-oncogene, receptor tyrosine kinase): inhibitor; ChEMBL, TdgClinicalTrial
- ABL1 (ABL proto-oncogene 1, non-receptor tyrosine kinase): TdgClinicalTrial
- LCK (LCK proto-oncogene, Src family tyrosine kinase): TdgClinicalTrial
- FLT4 (fms related receptor tyrosine kinase 4): inhibitor; ClearityFoundationClinicalTrial, MyCancerGenome, TdgClinicalTrial
- KDR (kinase insert domain receptor): inhibitor; ChEMBL, ClearityFoundationClinicalTrial, GuideToPharmacology, MyCancerGenome, TdgClinicalTrial
- PTK2 (protein tyrosine kinase 2): inhibitor; GuideToPharmacology, TdgClinicalTrial
- BLK (BLK proto-oncogene, Src family tyrosine kinase): TdgClinicalTrial
- FGFR3 (fibroblast growth factor receptor 3): inhibitor; ChEMBL, ClearityFoundationClinicalTrial, MyCancerGenome
- FLT3 (fms related receptor tyrosine kinase 3): inhibitor; ChEMBL, GuideToPharmacology, JAX-CKB, TdgClinicalTrial
- JAK2 (Janus kinase 2): TdgClinicalTrial
- CSF1R (colony stimulating factor 1 receptor): inhibitor; ChEMBL, TdgClinicalTrial
- FLT1 (fms related receptor tyrosine kinase 1): inhibitor; ClearityFoundationClinicalTrial, MyCancerGenome
- MAP3K20 (mitogen-activated protein kinase kinase kinase 20): TTD
- FYN (FYN proto-oncogene, Src family tyrosine kinase): TdgClinicalTrial
- FGFR1 (fibroblast growth factor receptor 1): inhibitor; ClearityFoundationClinicalTrial, TdgClinicalTrial
- SRC (SRC proto-oncogene, non-receptor tyrosine kinase): inhibitor; GuideToPharmacology, TdgClinicalTrial
- FGFR4 (fibroblast growth factor receptor 4): inhibitor; ClearityFoundationClinicalTrial
- ARID1A (AT-rich interaction domain 1A): JAX-CKB
- FGFR2 (fibroblast growth factor receptor 2): inhibitor; ClearityFoundationClinicalTrial, TdgClinicalTrial
- RET (ret proto-oncogene): TdgClinicalTrial
- PDGFRA (platelet derived growth factor receptor alpha): inhibitor; GuideToPharmacology, TdgClinicalTrial
- NTRK1 (neurotrophic receptor tyrosine kinase 1): TdgClinicalTrial

Compound: ENMD-2076
